# RUFY1

Organism: Homo sapiens
Source: Enrichr library BioPlex 2017
Set type: proteins that physically interact with the named protein or belong to its complex
Resource: http://bioplex.hms.harvard.edu/

Genes (21):
- RUFY2 (RUN and FYVE domain containing 2)
- WDFY2 (WD repeat and FYVE domain containing 2)
- CERT1 (ceramide transporter 1)
- RUFY3 (RUN and FYVE domain containing 3)
- ASPA (aspartoacylase)
- TIMM23 (translocase of inner mitochondrial membrane 23)
- ST8SIA1 (ST8 alpha-N-acetyl-neuraminide alpha-2,8-sialyltransferase 1)
- ST8SIA4 (ST8 alpha-N-acetyl-neuraminide alpha-2,8-sialyltransferase 4)
- SNX8 (sorting nexin 8)
- SYNC (syncoilin, intermediate filament protein)
- FAS (Fas cell surface death receptor)
- RALBP1 (ralA binding protein 1)
- CD79B (CD79b molecule)
- RUBCNL (rubicon like autophagy enhancer)
- CCDC183 (coiled-coil domain containing 183)
- FOSL2 (FOS like 2, AP-1 transcription factor subunit)
- VSIG1 (V-set and immunoglobulin domain containing 1)
- HSPBP1 (HSPA (Hsp70) binding protein 1)
- PMF1 (polyamine modulated factor 1)
- TGOLN2 (trans-golgi network protein 2)
- CD70 (CD70 molecule)
